extracellular exosome (part 2 of 6)
Homo sapiens, Gene Ontology annotations

A vesicle that is released into the extracellular region by fusion of the limiting endosomal membrane of a multivesicular body with the plasma membrane. Extracellular exosomes, also simply called exosomes, have a diameter of about 40-100 nm.

Identifier: GO:0070062
Synonyms: exosome; extracellular vesicular exosome
Parent terms: is a extracellular vesicle
Aspect: cellular component
Evidence codes: HDA high-throughput direct assay; IBA biological aspect of ancestor; IDA direct assay; IEA electronic annotation; IPI physical interaction; ISS sequence or structural similarity; TAS traceable author statement

Genes annotated directly, continued:
- TMEM256: located in, HDA (part of urine) PMID:19056867
- PAFAH1B1: located in, HDA (part of urine) PMID:19056867
- ANGPTL6: located in, HDA PMID:23533145
- SCAMP3: located in, HDA (part of basophil cell of pars distalis of adenohypophysis) PMID:20458337
- SNRPD2: located in, HDA (part of basophil cell of pars distalis of adenohypophysis) PMID:20458337
- H2AX: located in, HDA PMID:23533145
- MELTF (melanotransferrin): located in, HDA (part of urine) PMID:19056867; HDA (part of parotid gland) PMID:19199708; HDA (part of basophil cell of pars distalis of adenohypophysis) PMID:20458337; HDA PMID:23533145
- LMAN2: located in, HDA (part of urine) PMID:19056867; HDA PMID:23533145
- SIT1: located in, HDA (part of basophil cell of pars distalis of adenohypophysis) PMID:20458337
- CDH11 (cadherin 11): located in, HDA PMID:23533145
- FBLN1 (fibulin 1): located in, HDA PMID:23533145
- GAA: located in, HDA (part of urine) PMID:19056867; HDA PMID:23533145
- GLB1: located in, HDA (part of urine) PMID:19056867; HDA PMID:23533145
- FXYD3 (FXYD domain containing ion transport regulator 3): located in, HDA (part of parotid gland) PMID:19199708
- B2M: located in, HDA (part of urine) PMID:19056867; HDA (part of parotid gland) PMID:19199708; HDA PMID:23533145
- ALDH9A1: located in, HDA (part of urine) PMID:19056867; HDA PMID:23533145
- TMEM132A: located in, HDA PMID:23533145
- SLC5A5: located in, HDA (part of parotid gland) PMID:19199708
- AMY2A: located in, HDA PMID:23533145
- OXSR1: located in, HDA (part of urine) PMID:19056867
- SLC13A3: located in, HDA (part of urine) PMID:19056867
- LUM (lumican): located in, HDA PMID:23533145
- CD38: located in, HDA PMID:23533145
- FASLG: located in, IDA (part of placenta) PMID:17076679
- SLC12A2: located in, HDA (part of parotid gland) PMID:19199708; HDA (part of basophil cell of pars distalis of adenohypophysis) PMID:20458337
- ITCH: located in, HDA PMID:23533145
- HSPD1: located in, HDA (part of urine) PMID:19056867; HDA (part of basophil cell of pars distalis of adenohypophysis) PMID:20458337; IDA (part of trophoblast cell) PMID:21276792
- C8G: located in, HDA PMID:23533145
- COPS8: located in, HDA (part of urine) PMID:19056867
- TGM2: located in, HDA (part of urine) PMID:19056867; HDA PMID:23533145
- ALYREF: located in, HDA (part of urine) PMID:19056867
- HEXA: located in, HDA PMID:23533145
- ENO2: located in, HDA (part of basophil cell of pars distalis of adenohypophysis) PMID:20458337; HDA PMID:23533145
- RAP2C: located in, HDA (part of urine) PMID:19056867; HDA (part of basophil cell of pars distalis of adenohypophysis) PMID:20458337
- CEMIP2: located in, HDA (part of urine) PMID:19056867; HDA (part of basophil cell of pars distalis of adenohypophysis) PMID:20458337
- ATP6V0D2: located in, HDA (part of urine) PMID:19056867
- CR2: located in, HDA (part of basophil cell of pars distalis of adenohypophysis) PMID:20458337
- CLIC4: located in, HDA (part of urine) PMID:19056867; HDA (part of basophil cell of pars distalis of adenohypophysis) PMID:20458337
- TMEM52B: located in, HDA (part of urine) PMID:19056867
- FASN: located in, HDA (part of urine) PMID:19056867; HDA PMID:20458337; HDA (part of basophil cell of pars distalis of adenohypophysis) PMID:20458337; HDA PMID:23533145
- RNPEP: located in, HDA (part of urine) PMID:19056867; HDA (part of parotid gland) PMID:19199708; HDA PMID:23533145
- APOE: located in, HDA (part of urine) PMID:19056867; HDA (part of basophil cell of pars distalis of adenohypophysis) PMID:20458337; HDA PMID:23533145; IDA PMID:26387950
- TPM3: located in, HDA (part of basophil cell of pars distalis of adenohypophysis) PMID:20458337
- STXBP1: located in, HDA (part of urine) PMID:19056867
- PCLO: located in, HDA (part of neural stem cell) PMID:18570454
- ITIH4 (inter-alpha-trypsin inhibitor heavy chain 4): located in, HDA (part of urine) PMID:19056867; HDA PMID:23533145
- QDPR: located in, HDA (part of urine) PMID:19056867; HDA PMID:23533145
- FIGNL1: located in, HDA (part of urine) PMID:19056867; HDA PMID:23533145
- FABP3: located in, HDA (part of urine) PMID:19056867; HDA PMID:23533145
- SLC37A2: located in, HDA (part of parotid gland) PMID:19199708
- ADIRF: located in, HDA (part of urine) PMID:19056867; HDA PMID:23533145
- CYSRT1: located in, HDA (part of urine) PMID:19056867
- WAS: located in, HDA (part of basophil cell of pars distalis of adenohypophysis) PMID:20458337
- TAF6L: located in, HDA (part of neural stem cell) PMID:18570454
- DDT: located in, HDA (part of urine) PMID:19056867; HDA PMID:23533145
- FMNL1: located in, HDA PMID:20458337; HDA (part of basophil cell of pars distalis of adenohypophysis) PMID:20458337
- CNTN1: located in, HDA PMID:23533145
- H4C1: located in, HDA (part of parotid gland) PMID:19199708; HDA PMID:20458337; HDA (part of basophil cell of pars distalis of adenohypophysis) PMID:20458337; HDA PMID:23533145; 1 more
- CD19: located in, HDA (part of basophil cell of pars distalis of adenohypophysis) PMID:20458337
- DDX5: located in, HDA (part of urine) PMID:19056867
- ENPP3: located in, HDA (part of urine) PMID:19056867; HDA (part of parotid gland) PMID:19199708
- HYAL1: located in, HDA PMID:23533145
- PPIB: located in, HDA (part of urine) PMID:19056867; HDA (part of parotid gland) PMID:19199708; HDA (part of basophil cell of pars distalis of adenohypophysis) PMID:20458337; HDA PMID:23533145
- KRT8: located in, HDA (part of parotid gland) PMID:19199708; HDA PMID:23533145
- CTSB: located in, HDA (part of parotid gland) PMID:19199708; HDA PMID:23533145
- MAN2B1: located in, HDA PMID:23533145
- STXBP3: located in, HDA (part of basophil cell of pars distalis of adenohypophysis) PMID:20458337
- P2RX4: located in, HDA (part of urine) PMID:19056867; HDA PMID:23533145
- MTMR11: located in, HDA (part of neural stem cell) PMID:18570454
- MGRN1: located in, HDA (part of urine) PMID:19056867
- ARHGAP1: located in, HDA (part of urine) PMID:19056867; HDA PMID:23533145
- DNAJC7: located in, HDA (part of urine) PMID:19056867
- SLC3A1: located in, HDA (part of urine) PMID:19056867
- CCT3: located in, HDA (part of urine) PMID:19056867; HDA (part of basophil cell of pars distalis of adenohypophysis) PMID:20458337; HDA PMID:23533145
- IGLC3: located in, HDA (part of parotid gland) PMID:19199708
- CRTAC1: located in, HDA PMID:23533145
- ARL8B: located in, HDA (part of urine) PMID:19056867
- RBSN: located in, HDA (part of neural stem cell) PMID:18570454
- VDAC1: located in, HDA (part of urine) PMID:19056867; HDA (part of basophil cell of pars distalis of adenohypophysis) PMID:20458337; HDA PMID:23533145
- ZNF114: located in, HDA (part of urine) PMID:19056867
- HYOU1: located in, HDA (part of parotid gland) PMID:19199708
- MVB12A: located in, HDA (part of urine) PMID:19056867; HDA PMID:23533145
- ADH6: located in, HDA (part of urine) PMID:19056867
- EIF2S3 (eukaryotic translation initiation factor 2 subunit gamma): located in, HDA PMID:20458337; HDA (part of basophil cell of pars distalis of adenohypophysis) PMID:20458337
- CALML3: located in, HDA (part of urine) PMID:19056867
- CRISPLD2: located in, HDA PMID:23533145
- KHK: located in, HDA (part of urine) PMID:19056867
- SMURF1: located in, HDA (part of urine) PMID:19056867
- TGM3: located in, HDA (part of parotid gland) PMID:19199708
- BPTF: located in, HDA (part of neural stem cell) PMID:18570454
- SLC4A4: located in, HDA (part of urine) PMID:19056867
- DICER1: located in, IDA (part of pericardial fluid; part of blood plasma) PMID:28159509
- CPE: located in, HDA PMID:23533145
- TREH: located in, HDA (part of urine) PMID:19056867
- HSP90AA1: located in, HDA (produced by intestinal epithelial cell) PMID:11487543; HDA (produced by B cell) PMID:12519789; HDA (part of parotid gland) PMID:19199708; HDA PMID:20458337; 2 more
- CDC42BPB: located in, HDA (part of urine) PMID:19056867
- PMEL: located in, IDA PMID:26387950
- TRHDE: located in, HDA PMID:23533145
- LYPLA1: located in, HDA PMID:23533145
- HSP90AB3P: located in, HDA PMID:23533145
- RPL34: located in, HDA (part of basophil cell of pars distalis of adenohypophysis) PMID:20458337
- ERAP1: located in, HDA (part of parotid gland) PMID:19199708
- VPS36: located in, HDA (part of urine) PMID:19056867; HDA PMID:23533145
- MIR3679: located in, IDA (produced by macrophage) PMID:31926946
- SERPINB13: located in, HDA (part of urine) PMID:19056867
- RAB21: located in, HDA (part of urine) PMID:19056867; HDA (part of basophil cell of pars distalis of adenohypophysis) PMID:20458337; HDA PMID:23533145
- HSPA8: located in, IDA (part of milk) PMID:19028452; HDA (part of urine) PMID:19056867; HDA (part of parotid gland) PMID:19199708; HDA PMID:20458337; 4 more
- CALB1: located in, HDA (part of urine) PMID:19056867
- TKT: located in, HDA (part of urine) PMID:19056867; HDA (part of basophil cell of pars distalis of adenohypophysis) PMID:20458337; HDA PMID:23533145
- MGP: located in, HDA (part of parotid gland) PMID:19199708
- MAN1A1: located in, HDA (part of urine) PMID:19056867; HDA PMID:23533145
- ALOX12: located in, HDA (part of urine) PMID:19056867
- KIF12: located in, HDA (part of urine) PMID:19056867; IDA (part of urine) PMID:21082674
- RAB3B: located in, HDA (part of urine) PMID:19056867; HDA PMID:23533145
- SNX3: located in, HDA (part of urine) PMID:19056867
- SERPINB6: located in, HDA (part of urine) PMID:19056867; HDA PMID:23533145
- ACTA1: located in, HDA (part of parotid gland) PMID:19199708; HDA (part of trabecular meshwork cell) PMID:21362503; HDA PMID:23533145
- PLOD2: located in, HDA (part of parotid gland) PMID:19199708
- GRID1: located in, HDA (part of urine) PMID:19056867
- VWA1: located in, HDA (part of parotid gland) PMID:19199708; HDA PMID:23533145
- AMBP: located in, HDA (part of urine) PMID:19056867; HDA PMID:23533145
- WWP2: located in, HDA PMID:23533145
- MIR1268B: located in, IDA (produced by macrophage) PMID:31926946
- RAB29: located in, HDA (part of urine) PMID:19056867
- BEND7: located in, HDA (part of urine) PMID:19056867
- CHMP2A: located in, HDA (part of urine) PMID:19056867; HDA (part of basophil cell of pars distalis of adenohypophysis) PMID:20458337; HDA PMID:23533145
- EIF3B: located in, HDA (part of basophil cell of pars distalis of adenohypophysis) PMID:20458337
- MPO: located in, HDA (part of urine) PMID:19056867; HDA PMID:23533145
- PPFIA2: located in, HDA (part of urine) PMID:19056867
- TM9SF2: located in, HDA (part of parotid gland) PMID:19199708
- PSME2 (proteasome activator subunit 2): located in, HDA (part of urine) PMID:19056867; HDA PMID:23533145
- CUL4B: located in, HDA (part of urine) PMID:19056867
- PRTN3: located in, HDA (part of urine) PMID:19056867; HDA PMID:23533145
- STK26: located in, HDA PMID:23533145
- SNX18: located in, IDA (part of urine) PMID:15326289; HDA (part of urine) PMID:19056867; HDA PMID:23533145
- SYNE2: located in, HDA (part of neural stem cell) PMID:18570454
- PSMA8: located in, HDA PMID:23533145
- FAM3C: located in, HDA PMID:23533145
- MAN1C1 (mannosidase alpha class 1C member 1): located in, HDA PMID:23533145
- TOR3A: located in, HDA (part of parotid gland) PMID:19199708
- CD59: located in, HDA (part of urine) PMID:19056867; HDA (part of parotid gland) PMID:19199708; HDA (part of basophil cell of pars distalis of adenohypophysis) PMID:20458337; HDA PMID:23533145
- H2BC10: located in, HDA PMID:20458337; HDA (part of basophil cell of pars distalis of adenohypophysis) PMID:20458337; IPI PMID:37384673
- SERPING1: located in, HDA (part of urine) PMID:19056867; HDA PMID:23533145
- ADAM9: located in, HDA PMID:23533145
- EPS8L2: located in, HDA (part of urine) PMID:19056867; HDA (part of parotid gland) PMID:19199708; HDA PMID:23533145
- SERPINF1: located in, HDA (part of urine) PMID:19056867; HDA PMID:23533145
- SAA4: located in, HDA PMID:23533145
- GNA14: located in, HDA PMID:23533145
- ACP3: located in, HDA (part of urine) PMID:19056867; HDA PMID:23533145
- IGFBP7: located in, HDA PMID:23533145
- H3-3A: located in, HDA PMID:20458337; HDA (part of basophil cell of pars distalis of adenohypophysis) PMID:20458337
- ITSN2: located in, HDA (part of urine) PMID:19056867
- SNAP23: located in, HDA (part of urine) PMID:19056867; HDA (part of basophil cell of pars distalis of adenohypophysis) PMID:20458337
- NEBL: located in, HDA (part of urine) PMID:19056867
- TSPAN8: located in, HDA PMID:23533145
- ENTPD2: located in, HDA PMID:23533145
- GSTA3 (glutathione S-transferase alpha 3): located in, HDA PMID:23533145
- VPS50: located in, HDA (part of urine) PMID:19056867
- PGAM2: located in, HDA PMID:23533145
- CTSL: located in, HDA PMID:23533145
- GBP6: located in, HDA (part of parotid gland) PMID:19199708
- PMVK: located in, HDA (part of urine) PMID:19056867
- CTSA: located in, HDA (part of urine) PMID:19056867; HDA PMID:23533145
- GALNS: located in, HDA PMID:23533145
- MAN2A1: located in, HDA (part of urine) PMID:19056867; HDA (part of parotid gland) PMID:19199708; HDA PMID:23533145
- LOXL4: located in, HDA (part of parotid gland) PMID:19199708
- CACNA2D1: located in, HDA (part of urine) PMID:19056867; HDA PMID:23533145
- ACTN3 (actinin alpha 3): located in, HDA PMID:23533145
- APPL2: located in, HDA (part of urine) PMID:19056867
- H3C1: located in, HDA PMID:20458337; HDA (part of basophil cell of pars distalis of adenohypophysis) PMID:20458337; IPI PMID:37384673
- CCL28: located in, HDA (part of parotid gland) PMID:19199708
- SERPINB9 (serpin family B member 9): located in, HDA (part of basophil cell of pars distalis of adenohypophysis) PMID:20458337; HDA PMID:23533145
- H3C13: located in, HDA (part of parotid gland) PMID:19199708; HDA PMID:20458337; HDA (part of basophil cell of pars distalis of adenohypophysis) PMID:20458337
- KRT24: located in, HDA PMID:23533145
- DERPC: located in, HDA PMID:23533145
- SPAG9: located in, HDA (part of urine) PMID:19056867
- CD63: located in, IDA (part of blood) PMID:15908444; HDA (part of urine) PMID:19056867; IDA PMID:21505438; IDA PMID:23092844; 4 more
- AKR1A1: located in, HDA (part of urine) PMID:19056867; HDA (part of parotid gland) PMID:19199708; HDA (part of basophil cell of pars distalis of adenohypophysis) PMID:20458337; HDA PMID:23533145
- SMPDL3A: located in, HDA PMID:23533145
- ATP6V1H: located in, HDA (part of urine) PMID:19056867; HDA (part of parotid gland) PMID:19199708
- RYR1: located in, HDA (part of urine) PMID:19056867
- CSNK2B (casein kinase 2 beta): located in, HDA (part of basophil cell of pars distalis of adenohypophysis) PMID:20458337
- FUCA2: located in, HDA PMID:23533145
- BTG2: located in, HDA (part of urine) PMID:19056867
- NME1: located in, HDA PMID:23533145
- MPST (mercaptopyruvate sulfurtransferase): located in, HDA (part of urine) PMID:19056867; HDA PMID:23533145
- NXPE4: located in, HDA (part of parotid gland) PMID:19199708
- MBD5: located in, HDA (part of urine) PMID:19056867
- LDHAL6A: located in, HDA PMID:23533145
- RAB5A: located in, HDA (part of basophil cell of pars distalis of adenohypophysis) PMID:20458337
- RHOF: located in, HDA (part of urine) PMID:19056867; HDA PMID:23533145
- TAX1BP3: located in, HDA (part of urine) PMID:19056867
- PADI2: located in, HDA (part of urine) PMID:19056867
- LRRC26: located in, HDA (part of parotid gland) PMID:19199708
- KRT6C: located in, HDA PMID:23533145
- ZDHHC1: located in, HDA (part of urine) PMID:19056867
- DDR1: located in, HDA (part of parotid gland) PMID:19199708
- GGTLC2: located in, HDA PMID:23533145
- EML5: located in, HDA (part of urine) PMID:19056867
- APOC3: located in, HDA PMID:23533145
- CST3: located in, HDA (part of urine) PMID:19056867; HDA (part of parotid gland) PMID:19199708; HDA PMID:23533145
- MVP: located in, HDA (part of urine) PMID:19056867; HDA (part of parotid gland) PMID:19199708; HDA (part of basophil cell of pars distalis of adenohypophysis) PMID:20458337; HDA (part of trabecular meshwork cell) PMID:21362503
- IGHV3-7: located in, HDA PMID:23533145
- GPRC5B: is active in, IBA | located in, HDA (part of urine) PMID:19056867; IDA (part of urine) PMID:21557262; HDA PMID:23533145
- DPP7: located in, HDA PMID:23533145
- NIPBL: located in, HDA (part of urine) PMID:19056867
- NPR3: located in, HDA PMID:23533145
- CPNE6: located in, HDA PMID:23533145
- LAP3: located in, HDA (part of urine) PMID:19056867; HDA (part of basophil cell of pars distalis of adenohypophysis) PMID:20458337; HDA PMID:23533145
- AARS1: located in, HDA (part of basophil cell of pars distalis of adenohypophysis) PMID:20458337
- UBB: located in, HDA PMID:23533145
- DDX23: located in, HDA (part of parotid gland) PMID:19199708
- ECH1: located in, HDA (part of basophil cell of pars distalis of adenohypophysis) PMID:20458337
- SEPTIN7: located in, HDA (part of basophil cell of pars distalis of adenohypophysis) PMID:20458337
- H2AZ2: located in, HDA PMID:23533145
- IGKC: located in, HDA PMID:23533145
- KRT9: located in, HDA (produced by intestinal epithelial cell) PMID:11487543; HDA (part of parotid gland) PMID:19199708; HDA PMID:23533145
- IGKV2-30: located in, HDA (part of parotid gland) PMID:19199708; HDA PMID:23533145
- KRT36: located in, HDA PMID:23533145
- RPL27: located in, HDA (part of basophil cell of pars distalis of adenohypophysis) PMID:20458337
- TF: located in, HDA (part of urine) PMID:19056867; HDA PMID:23533145
- MIR4516: located in, IDA (produced by macrophage) PMID:31926946
- ATP2B2: located in, HDA (part of neural stem cell) PMID:18570454
- SPP1: located in, HDA PMID:23533145
- PKM: located in, HDA (produced by intestinal epithelial cell) PMID:11487543; HDA (produced by B cell) PMID:12519789; HDA (part of urine) PMID:19056867; HDA (part of parotid gland) PMID:19199708; 4 more
- KLK1: located in, HDA (part of urine) PMID:19056867
- PIP4K2C: located in, HDA (part of neural stem cell) PMID:18570454; HDA (part of urine) PMID:19056867
- LGMN: located in, HDA PMID:23533145
- SEMA3C: located in, HDA PMID:23533145
- ARMC3: located in, HDA (part of urine) PMID:19056867
- LCK: located in, HDA PMID:20458337; HDA (part of basophil cell of pars distalis of adenohypophysis) PMID:20458337
- CAPN7: located in, HDA (part of urine) PMID:19056867; HDA PMID:23533145
- ITLN1: located in, HDA (part of urine) PMID:19056867
- PGLYRP1: located in, HDA (part of urine) PMID:19056867; HDA PMID:23533145
- PARP4: located in, HDA (part of urine) PMID:19056867
- LTBP3: located in, HDA (part of parotid gland) PMID:19199708
- RNASE1: located in, HDA PMID:23533145
- CD58: located in, HDA (part of basophil cell of pars distalis of adenohypophysis) PMID:20458337
- TNFSF10: located in, HDA (part of parotid gland) PMID:19199708
- H2AZ1: located in, HDA PMID:23533145
- RPL23A (ribosomal protein L23a): located in, HDA (part of basophil cell of pars distalis of adenohypophysis) PMID:20458337
- CYB5R1: located in, HDA (part of parotid gland) PMID:19199708
- PLBD2: located in, HDA PMID:23533145
- NDRG3: located in, HDA (part of urine) PMID:19056867
- LBP: located in, HDA (part of urine) PMID:19056867; HDA PMID:23533145
- CREG1: located in, HDA PMID:23533145
- NQO2: located in, HDA (part of urine) PMID:19056867; HDA PMID:23533145
- SORD: located in, HDA (part of urine) PMID:19056867; IDA (part of urine) PMID:21557262; HDA PMID:23533145
- TOLLIP: located in, HDA (part of urine) PMID:19056867; HDA PMID:23533145
- VPS28: located in, HDA (part of urine) PMID:19056867; HDA (part of parotid gland) PMID:19199708; HDA (part of basophil cell of pars distalis of adenohypophysis) PMID:20458337; HDA PMID:23533145
- TSG101 (tumor susceptibility 101): located in, IDA (part of urine) PMID:15326289; IDA (part of urine) PMID:16501490; HDA (part of urine) PMID:19056867; IDA PMID:23092844; 2 more
- CD81: located in, IDA (part of blood) PMID:15908444; IDA (part of milk) PMID:19028452; HDA (part of urine) PMID:19056867; HDA (part of parotid gland) PMID:19199708; 4 more
- PALS1: located in, HDA (part of urine) PMID:19056867; HDA PMID:23533145
- H2AC12: located in, HDA PMID:20458337; HDA (part of basophil cell of pars distalis of adenohypophysis) PMID:20458337; HDA PMID:23533145
- CNTLN: located in, HDA (part of urine) PMID:19056867
- SLC22A11: located in, HDA (part of urine) PMID:19056867
- BHMT: located in, IDA (part of urine) PMID:21082674; HDA PMID:23533145
- APAF1: located in, HDA (part of urine) PMID:19056867
- SDCBP: located in, HDA (part of urine) PMID:19056867; HDA (part of parotid gland) PMID:19199708; HDA (part of basophil cell of pars distalis of adenohypophysis) PMID:20458337; IDA (part of urine) PMID:21082674; 2 more
- TMEM59: located in, HDA (part of urine) PMID:19056867
- MIR24-1: located in, IDA (part of pericardial fluid) PMID:28159509; IDA (produced by macrophage) PMID:31926946
- PON1: located in, HDA PMID:23533145
- EVPL: located in, HDA (part of urine) PMID:19056867; HDA (part of parotid gland) PMID:19199708
- WIZ: located in, HDA (part of urine) PMID:19056867
- HNMT: located in, HDA (part of urine) PMID:19056867
- ANXA7 (annexin A7): located in, HDA (part of urine) PMID:19056867; HDA (part of parotid gland) PMID:19199708; HDA (part of basophil cell of pars distalis of adenohypophysis) PMID:20458337; HDA PMID:23533145
- ABCC11: located in, HDA (part of urine) PMID:19056867
- MASP2: located in, HDA (part of urine) PMID:19056867; HDA PMID:23533145
- FTH1: located in, HDA (part of urine) PMID:19056867; HDA PMID:23533145
- RNH1: located in, HDA (part of urine) PMID:19056867; HDA (part of basophil cell of pars distalis of adenohypophysis) PMID:20458337; HDA PMID:23533145
- MIR2861: located in, IDA (produced by macrophage) PMID:31926946
- ATP6V1G1 (ATPase H+ transporting V1 subunit G1): located in, HDA (part of urine) PMID:19056867
- HLA-DRA: located in, HDA (produced by intestinal epithelial cell) PMID:11487543; HDA (produced by B cell) PMID:12519789; HDA (part of urine) PMID:19056867; HDA (part of parotid gland) PMID:19199708; 1 more
- PLEKHA7: located in, HDA (part of urine) PMID:19056867
- EPHB4: located in, HDA PMID:23533145
- DPP4: located in, HDA (produced by intestinal epithelial cell) PMID:11487543; HDA (part of urine) PMID:19056867; HDA (part of parotid gland) PMID:19199708; HDA (part of basophil cell of pars distalis of adenohypophysis) PMID:20458337; 2 more
- VASP: located in, HDA (part of urine) PMID:19056867; HDA (part of basophil cell of pars distalis of adenohypophysis) PMID:20458337
- TXNDC5: located in, HDA (part of parotid gland) PMID:19199708; HDA PMID:23533145
- GP6: located in, HDA PMID:23533145
- KLK2: located in, HDA PMID:23533145
- DSG3: located in, HDA (part of urine) PMID:19056867
- RHOBTB3: located in, HDA (part of neural stem cell) PMID:18570454
- C4A: located in, HDA PMID:23533145
- SAT2: located in, HDA (part of urine) PMID:19056867
- ALDOC: located in, HDA (part of urine) PMID:19056867; HDA (part of basophil cell of pars distalis of adenohypophysis) PMID:20458337; HDA PMID:23533145
- MIR125A: located in, IDA (produced by mesenchymal stem cell) PMID:27252357
- PGLYRP2: located in, HDA PMID:23533145
- S100A14: located in, HDA (part of urine) PMID:19056867; HDA (part of parotid gland) PMID:19199708
- FCGR3B: located in, HDA PMID:23533145
- SLC2A4: located in, IEA
- NUDT5 (nudix hydrolase 5): located in, HDA (part of urine) PMID:19056867
- TUFM: located in, HDA (part of basophil cell of pars distalis of adenohypophysis) PMID:20458337
- RREB1: located in, HDA (part of urine) PMID:19056867
- CAPZB: located in, HDA (part of urine) PMID:19056867; HDA (part of parotid gland) PMID:19199708; HDA (part of basophil cell of pars distalis of adenohypophysis) PMID:20458337; HDA PMID:23533145
- TINAGL1 (tubulointerstitial nephritis antigen like 1): located in, HDA (part of parotid gland) PMID:19199708
- GLRX: located in, HDA (part of neural stem cell) PMID:18570454; HDA (part of parotid gland) PMID:19199708
- ARF1: located in, HDA (part of parotid gland) PMID:19199708; HDA (part of basophil cell of pars distalis of adenohypophysis) PMID:20458337; HDA PMID:23533145
- FAS: located in, HDA (part of basophil cell of pars distalis of adenohypophysis) PMID:20458337
- VCAM1: located in, HDA PMID:23533145
- RHOQ: located in, HDA PMID:23533145
- RUVBL1: located in, HDA (part of basophil cell of pars distalis of adenohypophysis) PMID:20458337
- NAPA: located in, HDA (part of urine) PMID:19056867; HDA PMID:23533145
- LYVE1 (lymphatic vessel endothelial hyaluronan receptor 1): located in, HDA PMID:23533145
- LTF (lactotransferrin): located in, HDA (part of parotid gland) PMID:19199708; HDA PMID:23533145
- ACP2: located in, HDA (part of urine) PMID:19056867; HDA PMID:23533145
- IGLV2-14 (immunoglobulin lambda variable 2-14): located in, HDA PMID:23533145
- MIR328 (microRNA 328): located in, IDA (produced by macrophage) PMID:31926946
- HEXB: located in, HDA PMID:23533145
- MIF (macrophage migration inhibitory factor): located in, HDA (part of urine) PMID:19056867; HDA (part of basophil cell of pars distalis of adenohypophysis) PMID:20458337; HDA PMID:23533145
- CDC42BPA: located in, HDA (part of urine) PMID:19056867
- NID2: located in, HDA PMID:23533145
- ANGPTL1 (angiopoietin like 1): located in, HDA (part of parotid gland) PMID:19199708
- RP2: located in, HDA (part of urine) PMID:19056867; HDA (part of basophil cell of pars distalis of adenohypophysis) PMID:20458337; HDA PMID:23533145
- FSCN1: located in, HDA PMID:20458337; HDA (part of basophil cell of pars distalis of adenohypophysis) PMID:20458337
- PLCG2: located in, HDA (part of basophil cell of pars distalis of adenohypophysis) PMID:20458337
- PSME1: located in, HDA (part of basophil cell of pars distalis of adenohypophysis) PMID:20458337
- CFL2: located in, HDA PMID:23533145
- PRKCD (protein kinase C delta): located in, HDA (part of urine) PMID:19056867
- NEU1: located in, HDA (part of parotid gland) PMID:19199708; HDA PMID:23533145
- FBLN5: located in, HDA PMID:23533145
- MMP9: located in, HDA PMID:23533145
- LYPLA2: located in, HDA (part of urine) PMID:19056867
- FUT3: located in, HDA (part of parotid gland) PMID:19199708
- CD248 (CD248 molecule): located in, HDA PMID:23533145
- TXN: located in, HDA (part of urine) PMID:19056867; HDA (part of basophil cell of pars distalis of adenohypophysis) PMID:20458337; HDA PMID:23533145
- CD300A: located in, HDA (part of basophil cell of pars distalis of adenohypophysis) PMID:20458337
- STOM: located in, HDA (part of urine) PMID:19056867; HDA (part of trabecular meshwork cell) PMID:21362503; HDA PMID:23533145
- RASSF9: located in, HDA (part of neural stem cell) PMID:18570454
- SLC35F6: located in, HDA (part of urine) PMID:19056867
- GART: located in, HDA (part of basophil cell of pars distalis of adenohypophysis) PMID:20458337
- NUCB1: located in, HDA (part of parotid gland) PMID:19199708; HDA PMID:23533145
- BRK1: located in, HDA (part of basophil cell of pars distalis of adenohypophysis) PMID:20458337
- GGT2P: located in, HDA PMID:23533145
- CTSH: located in, HDA PMID:23533145
- PIGR: located in, HDA (part of urine) PMID:19056867; HDA (part of parotid gland) PMID:19199708; HDA PMID:23533145
- SLC22A8: located in, HDA (part of urine) PMID:19056867
- TUBA1A: located in, HDA (part of urine) PMID:19056867; HDA (part of parotid gland) PMID:19199708
- NAPRT: located in, HDA (part of urine) PMID:19056867; HDA PMID:23533145
- BGN: located in, HDA (part of urine) PMID:19056867; HDA PMID:23533145
- FGR: located in, HDA PMID:20458337; HDA (part of basophil cell of pars distalis of adenohypophysis) PMID:20458337
- CLEC3B: located in, HDA PMID:23533145
- SLK: located in, HDA (part of urine) PMID:19056867; HDA (part of parotid gland) PMID:19199708
- GPI: located in, HDA (part of urine) PMID:19056867; HDA (part of parotid gland) PMID:19199708; HDA PMID:20458337; HDA (part of basophil cell of pars distalis of adenohypophysis) PMID:20458337; 1 more
- CPNE4: located in, HDA PMID:23533145
- CD2AP: located in, HDA (part of urine) PMID:19056867; HDA PMID:23533145
- CHID1: located in, HDA (part of parotid gland) PMID:19199708
- IGKV1D-12: located in, HDA PMID:23533145
- WASF2: located in, HDA (part of basophil cell of pars distalis of adenohypophysis) PMID:20458337; HDA PMID:23533145
- IGFALS: located in, HDA (part of urine) PMID:19056867; HDA PMID:23533145
- KRT71: located in, HDA PMID:23533145
- IGKV3-20: located in, HDA (part of parotid gland) PMID:19199708; HDA PMID:23533145
- MACROH2A1: located in, HDA PMID:23533145
- H2BC14: located in, HDA PMID:20458337; HDA (part of basophil cell of pars distalis of adenohypophysis) PMID:20458337
- PDGFC: located in, HDA (part of parotid gland) PMID:19199708
- CD70: located in, HDA (part of basophil cell of pars distalis of adenohypophysis) PMID:20458337
- GIPC1: located in, HDA (part of urine) PMID:19056867
- C6orf58: located in, HDA (part of urine) PMID:19056867
- C1QTNF3: located in, HDA (part of parotid gland) PMID:19199708
- ICOSLG: located in, HDA PMID:23533145
- SUCLA2: located in, HDA (part of urine) PMID:19056867
- LRRK2: located in, HDA (part of urine) PMID:19056867
- ECM1: located in, HDA (part of parotid gland) PMID:19199708
- SHMT1: located in, HDA (part of urine) PMID:19056867; HDA PMID:23533145
- TSPO (translocator protein): located in, HDA (part of urine) PMID:19056867
- PCDH12: located in, HDA PMID:23533145
- MIR6821: located in, IDA (produced by macrophage) PMID:31926946
- LYZ: located in, HDA (part of urine) PMID:19056867; HDA (part of parotid gland) PMID:19199708; HDA PMID:23533145
- PDIA3: located in, HDA (part of parotid gland) PMID:19199708
- VPS37D (VPS37D subunit of ESCRT-I): located in, HDA (part of urine) PMID:19056867; HDA PMID:23533145
- ACTB: located in, HDA (produced by intestinal epithelial cell) PMID:11487543; HDA (part of parotid gland) PMID:19199708; HDA (part of basophil cell of pars distalis of adenohypophysis) PMID:20458337; HDA (part of trabecular meshwork cell) PMID:21362503; 1 more
- ENTPD1: located in, HDA PMID:20458337; HDA (part of basophil cell of pars distalis of adenohypophysis) PMID:20458337
- TLN1: located in, HDA (part of urine) PMID:19056867; HDA (part of basophil cell of pars distalis of adenohypophysis) PMID:20458337; HDA (part of trabecular meshwork cell) PMID:21362503; HDA PMID:23533145
